# lung epithelial cell differentiation

Organism: Mus musculus
Source: Gene Ontology annotations
Aspect: biological process
Evidence codes: IGI genetic interaction; IMP mutant phenotype

The process in which a relatively unspecialized cell acquires specialized features of an epithelial cell that contributes to the epithelium of the lung.

Genes annotated directly (9):
- Grhl2 (grainyhead like transcription factor 2): involved in, IMP PMID:22955271
- Tmem38b (transmembrane protein 38B): acts upstream of or within, IMP (occurs in pulmonary alveolar type 2 cell) PMID:19515693
- Yap1 (yes-associated protein 1): acts upstream of or within, IMP PMID:25043473
- Sav1 (salvador family WW domain containing 1): acts upstream of or within, IMP (occurs in lung; results in acquisition of features of epithelial cell of lung) PMID:18369314
- Col6a1 (collagen, type VI, alpha 1): acts upstream of or within, IMP PMID:31837950
- Foxa1 (forkhead box A1): acts upstream of or within, IGI with Foxa2 (occurs in lung; results in acquisition of features of epithelial cell of lung) PMID:15668254
- Foxa2 (forkhead box A2): acts upstream of or within, IGI with Foxa1 (occurs in lung; results in acquisition of features of epithelial cell of lung) PMID:15668254
- Sox9 (SRY (sex determining region Y)-box 9): acts upstream of or within, IMP PMID:24191021
- Ppp3r1 (protein phosphatase 3, regulatory subunit B, alpha isoform (calcineurin B, type I)): acts upstream of or within, IMP (occurs in lung; results in acquisition of features of epithelial cell of lung) PMID:16998587

Further genes annotated to more specific terms (23):
- Ascl1 (achaete-scute family bHLH transcription factor 1)
- Klf2 (Kruppel-like transcription factor 2 (lung))
- Hoxa5 (homeobox A5)
- Foxp1 (forkhead box P1)
- Spdef (SAM pointed domain containing ets transcription factor)
- Fndc3b (fibronectin type III domain containing 3B)
- Rbpj (recombination signal binding protein for immunoglobulin kappa J region)
- Wfdc2 (WAP four-disulfide core domain 2)
- Thrb (thyroid hormone receptor beta)
- Foxp4 (forkhead box P4)
- Ncor2 (nuclear receptor co-repressor 2)
- Rbbp9 (retinoblastoma binding protein 9, serine hydrolase)
- Cmtm6 (CKLF-like MARVEL transmembrane domain containing 6)
- Nfib (nuclear factor I/B)
- Agr2 (anterior gradient 2)
- Nkx2-1 (NK2 homeobox 1)
- Creb1 (cAMP responsive element binding protein 1)
- Thra (thyroid hormone receptor alpha)
- Lta4h (leukotriene A4 hydrolase)
- Aimp2 (aminoacyl tRNA synthetase complex-interacting multifunctional protein 2)
- Gata6 (GATA binding protein 6)
- Igf1 (insulin-like growth factor 1)
- Fgf10 (fibroblast growth factor 10)

Identifier: GO:0060487
Parent terms: is a epithelial cell differentiation; is a lung cell differentiation; part of lung epithelium development
Child terms with annotated genes: club cell differentiation (5); type I pneumocyte differentiation (8); type II pneumocyte differentiation (8); lung secretory cell differentiation (7); lung ciliated cell differentiation (1)
